# Cytoplasmic exosome complex (RNA-EXOC)

Organism: Drosophila melanogaster
Source: FlyBase gene groups

Members (9):
Csl4, Dis3, Mtr3, Rrp4, Rrp40, Rrp42, Rrp45, Rrp46, Ski6

Identifier: FBgg0001938
Parent terms: subgroup of Rna exosome complexes (RNAEXO)
